Billuart-type X-linked syndromic intellectual developmental disorder
Mus musculus, Alliance of Genome Resources disease annotations

A syndromic X-linked intellectual disability characterized by moderately to severely impaired intellectual development, cerebellar hypoplasia, and seizures that has material basis in mutation in the oligophrenin-1 gene on chromosome Xq12.

Identifier: DOID:0080311
Synonyms: MRX60; MRXSBL; OPHN1-RELATED DISORDER; X-LINKED INTELLECTUAL DISABILITY-CEREBELLAR HYPOPLASIA SYNDROME; X-linked mental retardation 60; X-linked mental retardation with cerebellar hypoplasia and distinctive facial appearance
Parent terms: is a syndromic X-linked intellectual disability
Evidence codes: IEA electronic annotation

Associated genes (4):
- Arhgap42 (Rho GTPase activating protein 42): implicated via orthology, IEA based on Graf (Dme)
- Arhgap10 (Rho GTPase activating protein 10): implicated via orthology, IEA based on Graf (Dme)
- Arhgap26 (Rho GTPase activating protein 26): implicated via orthology, IEA based on Graf (Dme)
- Ophn1 (oligophrenin 1): implicated via orthology, IEA based on Graf (Dme), OPHN1 (Hsa)
